Colorectal neoplasms
Homo sapiens, miEAA, MNDR precursor

microRNAs (17):
hsa-mir-627 hsa-mir-545 hsa-mir-145 hsa-mir-143 hsa-mir-619 hsa-mir-429 hsa-mir-654 hsa-mir-589 hsa-mir-769 hsa-mir-1180 hsa-mir-1236 hsa-mir-21 hsa-mir-182 hsa-mir-451a hsa-mir-191 hsa-mir-1287 hsa-mir-1247
